Kinase: CDK3 (cyclin dependent kinase 3)
Species: Homo sapiens
Database: KEA3, STRING library
Content: functional partners from STRING

Associated proteins (1785):
BIN1 CDK20 RAD21 KIF18B PSMD10 PLAGL2 CCNY HSPD1 EML4 PLK1 EIF3I SLC20A2 SIRT6 DNAH6 ITSN1 MAP2K6 DMC1 CCNG1 MDK UAP1 REM2 H1-4 FOXE3 LTB HRAS
RRAS2 DDX46 SYNPR SND1 DDX18 UBE2E1 CCND2 CHCT1 STAT5A ASB5 LPIN3 ANKRD55 BCL2L1 FZR1 UBXN7 H3C11 BRD4 HINT1 RAB3IP CHTF18 GEM FBXW7 ZNF316 FBXO39 CDC20
ZNF143 RAX ESX1 SLC9A3 FOXP2 RAD51D PHLPP2 CDK5R2 DTYMK EXOSC10 BIN3 CCNH BAHD1 LYN DDX47 POLR3A H4C2 UPK2 H3C13 RPA4 DLG1 UBE2D2 TSPYL2 H2AJ CCDC144A
RNASE1 TTC24 LRRIQ3 HACD4 EEF1A1 STK38L HUNK ASZ1 SYNPO2 DNAJA4 ITPKC MRAS PTGES3 CDKN2D EGF H1-8 FOXJ3 MELK KPNA1 FOXD1 CCNYL1 PTTG1 IRX2 EXOC3L2 PDPK1
FOXB2 INF2 PIM2 RAF1 PPP2R5D TUBE1 CDH3 TPST2 GSC ANKRD16 PTPRB KIF9 SEPTIN2 VEGFA H2AZ2 IFIT1B KIF2C FOXO4 MAD2L1 LRGUK BRSK1 USH1G EPS15 WDR17 DDX20
HMGB1 STK3 ABL1 FOXK1 PTPN12 ERCC6L2 TANC1 PTPDC1 DNAH5 PTPRG ANKRD35 EML1 EIF4B ARMC1 SMARCA5 CORO1B PRIM2 SMC6 ANKRD23 MCIDAS SLF1 ZCRB1 H4C11 H2AC11 TP53BP1
XPO1 DIRAS3 FOXI2 RALYL SKP1 UMPS RHOXF1 ISL2 IFNAR1 STK16 CPLANE2 PPP2CA ECT2L LCP1 PRRX2 ARX DUSP12 CIRBP PPP2R5E CENPA PTPRF RASL11B PTK6 EML3 CCNI
DUSP13B GPR149 MDC1 ANKDD1B ELP3 PTPN20 PIAS2 TSC2 ANKRD10 MKX HSF1 STK17B NCOR1 IFIT1 CTDP1 NFKBID DNAI4 SMC2 H4C7 TUBD1 CCND3 MYBL2 SMC3 PTPRN2 MAP3K19
MAP2K3 E2F2 CCNT1 TNS2 FBXL15 SREBF2 PPP1R11 SMARCA2 EEF1G MYO9A TSSK3 CARD11 ARHGEF1 MRE11 TMTC1 PPEF2 HOPX STAT3 PDLIM5 NET1 COPS6 DNAH3 DPRX FMNL1 HINT2
FOXH1 MDM2 PPP2R2C ATAD2B MEIS3 NDC80 PPP3CA TP53 VRK3 CDT1 CHD7 TPTE RBL2 ASB15 UNG PTPN2 SUMO1 SUPT6H IQGAP1 SUMO3 OTP UACA CCNJL MOB2 ANKRD49
STK39 TRIM47 GINS4 FOXD4L6 SGTA TRPA1 H2AC6 WDR33 KIF26A KIFC2 PTPRU IPMK H2AC18 CDC14B PAPOLG SYP NWD2 PKN3 MCM6 SIN3A FEM1A DNAJA1 BIVM-ERCC5 PNPLA7 RECQL
SAXO6 PPP2R5C TPSB2 BRCC3 CAMK1 LHX1 FOXA1 PEX10 FEM1C FOXI3 MAPK11 PSMD2 RPS25 PROP1 MCM10 PHF21B ASB7 TLK1 PIM3 HNRNPAB LMX1A RAD51 PDLIM4 CDC34 CCNQ
H2AC21 POTEI DIRAS1 HNRNPCL1 H3-3A TRAF7 CDK11B MT4 PAK4 EIF1B REC8 RANGAP1 GLI4 LMO2 XRCC3 ANKRD29 DLGAP5 TERT DIRAS2 SHOX2 ANKRD65 TGIF2 DUSP7 H4C14 DUSP6
PDIK1L FOXD4L3 RAMAC MSH2 RBM34 OXA1L PPP1R16A ANKS1B MYOD1 SLC45A3 MYLK4 CDK4 HNRNPA3 DUSP18 PTPRT MEIS1 PEA15 FMN2 KIF16B YAP1 NUDT12 ANKS6 LRRK2 NKPD1 ZNF837
UBE2R2 BUB1B FOXQ1 KIFC1 HDAC2 LHX8 PSKH1 GSK3B GMIP MCM5 REM1 AKT2 FBXL19 ANKRD30B PLS1 MAPK7 LATS1 DUSP8 BIRC6 ANKRD44 GAS2 PDLIM2 TMTC4 RPA2 KIF6
TSSK6 NCAPD2 TXK TTC33 PIGA ANAPC2 STK11 TRIP12 ZNF680 CHAMP1 CCNB2 KANK1 H3C7 MCM4 TDRD1 H3-7 PITPNB FHL2 DDX43 HFE CDKN1B HTATSF1 MAP3K3 ANKEF1 RIT2
HNRNPA2B1 EPHB2 PRIM1 A1BG-AS1 RNASEL E2F5 CCNT2 CDK1 DDX56 CDC16 UBE2D1 CDC42BPG KIF3B ZNF628 EIF4A3 SUV39H2 DIS3L2 ANKHD1 PTPN14 ANKRD30A TAF9 IFT88 NEK2 DDX42 TRA2B
FKBPL CAPN3 E2F4 LTK ACTG1 SEBOX DDX49 LSM11 FOXK2 RAP1A MOB3C EP400 MIB1 ORC6 ESPNL PTPN23 RBMS1 CAMK1D KIF27 FOXP3 FOXN1 ANKFY1 PHKG2 HESX1 TREH
MAP3K2 LONRF2 BCCIP HSF4 KIDINS220 FBXW9 DNAH9 PAPOLB PPP2R5A STK17A TSSK4 CAMK1G MAPKAPK5 FBXL7 SRSF12 RNF17 ABI1 ANKRD22 HSPA4 KIF3C DNAL1 CHN1 SRSF10 ASPG DUSP26
TRRAP FOXJ1 EEF1E1 SIN3B PTPRR RPA3 LHX2 RAB12 GAPDHS ADSS2 SKP2 LIN52 KANK4 CARD10 ANKRD17 PPP3CC PAPOLA XRN1 MKI67 ASB11 MAPKAPK2 TXNL4A UGP2 NCAPG H4C8
H3C10 DYNC1H1 ENSA VRK2 FHDC1 CCNC PRKAR1A DLG3 MED12 ANKRD66 CSK LRRC43 LRRC8B CSNK2A3 MAP2K5 GALK1 RIT1 WDR59 TUBA8 ANKRD18B MKNK2 HACD3 PTPRA TPK1 LMO3
TTC19 CTU1 MAGI3 ANKRD52 TDRD5 BOLA2 MAPK3 KIF22 PPP2R2D CDKN2C ZFAND4 TFCP2 RAN TNKS HDAC3 CARD14 FGL1 H2AC25 DUSP5 LRRC56 PPP2R2A TUBA3E CCND1 RERG TRNAU1AP
TBC1D31 IP6K3 PRKDC AARS1 PAK3 FOXF1 H4C4 ESCO2 GRWD1 CTDNEP1 STK32B ISL1 NUDT21 PKNOX2 CDC27 ACTL9 FOXF2 MIS12 RIPK4 FBXW10B CALM1 PDZD2 H4C12 ANKS4B ALX4
FBXL14 NUDT3 CDK5R1 DDX59 PIAS3 MAPK12 TUBGCP2 ACTA1 SMC1B SMARCA1 KIF15 FAN1 ATE1 TNS4 MCMBP WDR18 HSFX2 PRPF39 TEN1-CDK3 PPP1R12B LAMA5 PRKAG3 TRIP13 DNM2 CNPPD1
PANK4 H3C1 GALK2 JUNB CHD6 ANKRD7 SMG6 H2AC20 MAPK14 SPAG6 DNA2 FAM53B POLE ANKRD20A1 PPP3CB CDCA8 FBXO5 PRMT5 E2F8 FBXW10 TBL1X DNHD1 MAK HAUS6 RASL10A
FOXA2 PITX1 PSTPIP2 PPIP5K2 FOXG1 DDX10 IP6K2 CDC23 GAS7 MCL1 CASP3 SHOX ANKRD63 UBE2A DAZL CDC25B TUBGCP6 ANAPC11 H3C14 NUAK1 PTPRD CSNK1A1L ARHGAP27 MOB3A SRCAP
ERCC4 PPP1CA PTPRN STK26 MED13 WRN SPO11 CENPE MYC SFI1 KIF1B GMNC STAT5B KIF4A KDM6B CDCA7 LRRC9 RECQL4 CSNK1D RESP18 KIF7 MCTS1 NCAPD3 DDX17 DUXA
MOK PPP1R12C EXOC3 SOD3 RBMS3 ANKRD36C PLA2G4A KIF5C WDR37 PSMD8 GIPC3 PIAS4 UAP1L1 RNF8 DLG2 LMO4 CCNO SGK1 HSF2 CUL5 MYBL1 MTOR PIKFYVE ZBTB12 TBL2
SMARCAD1 SCRIB AMN1 MSH6 DMWD ANKRD36B FBXL13 CALM3 ABI2 CSNK2A1 PITPNC1 CCNA1 ING5 POU5F1B KIF12 NSF GYS1 MCM2 H2AC13 PRKX PDK1 MAPK4 SMC4 FOXL1 RASD2
PRKAG2 CALM2 MAP3K1 FBXO16 CHUK TYMS BMX PIM1 H2AC17 LIMK1 DRC3 AMT PITPNA FOXO1 APC CDK6 HELZ2 VRK1 STAMBP PIDD1 RTF1 SSH3 CHD4 CDC14A PPP2R5B
H2AC12 FHIT TDRD6 BARD1 RBM3 ILK MAP2K1 NFATC4 KIR3DL1 PIGH ALMS1 GBE1 ASPM CHD1 ANKRD9 NPHP3 MLIP ZNF777 DNAJC6 PTPN18 CDC42 UBE2B LMX1B POTEJ CSNK2B
COPS5 EML5 ANAPC1 KDM2A SOS2 CPSF1 ADCK5 CSNK1A1 ABTB1 FEN1 CFAP44 DNAH10 TAF1L CHN2 CHAF1B PPARGC1A DUSP1 DMBX1 ANAPC10 H3C3 EIF5 SKA1 CHD9 FBXW8 TOPBP1
CDC25A KIF21A LPIN2 GIPC1 UBE2I PUM2 ZNF146 PTPN7 H1-1 POU5F1 DDX51 SENP6 PSMC6 ORC5 CDC20B EP400P1 FRMPD2 TIPIN FBXL3 CDCA3 IRAK4 EPM2A FOXN2 MYO9B HUS1
GDPD2 FGD3 TP53INP2 H3-3B TFDP3 FBXW2 SOS1 THAP3 WDR38 DDX50 NFKBIE PTPN21 MDM4 ASB14 ARPP19 HSPA1L PTGES3L RAD9A ERCC6L CCNL2 DDX39B CCNF DHFR PPP6C TUBG2
TYK2 CAMKK2 NTRK3 GINS1 DDX1 BLM DUSP15 FBXL9P DYNC2H1 KIF24 KPNA4 PASK STYX KIF20A PPP1R27 TPST1 ESPN SOD1 TEPSIN PLK5 ANKRA2 ELF2 ANKRD54 PSMD14 DDX4
PIK3CG RB1 PTPN6 LDB3 NUAK2 TRIM16L RRAS MCMDC2 ANKRD24 RPS6KB1 ZNF768 CSNK1G3 PTPN22 FYN HACD2 WEE1 CTNNB1 RAD21L1 UBE2S H4C3 CRB2 DNAH12 MUS81 PURA HNRNPA1
PTPRC ODAD4 STK32C RAP2B DUSP22 POLE2 LATS2 KIF26B TRIB2 EXOC8 FBXL22 GAK RACGAP1 PRKAA2 EIF2S2 H3C12 MAPK8 CCNP LIN54 NRBP2 PPIP5K1 SGTB ITPA PKMYT1 POLR2A
CDK8 GINS2 PITPNM2 DUSP2 ADK BCL3 FOXD4L4 ITSN2 RAP1B ASB1 TSSK2 TANC2 EXOC3L4 ARHGAP19 TAF1 FOXC2 KIF11 ACAN GABPB1 FOXR1 STK4 LRRC23 TNS1 STYXL2 CAMK2G
TNS3 ANKRD42 MOB1A CDK9 HACD1 RRM2B HSPA8 EIF2AK2 NUSAP1 LRRIQ1 H3C2 PITPNM3 H2AZ1 GDPD5 ASF1A MST1 NEK9 PNPLA6 DDX39A KIF1C CAMK2A ITPKA PTPN5 COQ5 SUMO4
H1-0 SYNRG CDK5 TEP1 ANKRD37 LMO1 PPEF1 DUSP14 PAK5 KIF5B AKT3 ERCC6 CSNK1G1 XRRA1 CHD5 TTK AIRE DDX3X XRCC6 CHD3 SIRT1 MIB2 PTPN3 TONSL GUK1
HSFX1 MAPK15 E2F1 H2AC1 SPDYA MYSM1 GRID2IP BRCA1 CDC25C RBL1 TFDP1 LDLR RAI14 RHOC KLHL17 DIS3L STKLD1 FLT3 SHPRH DUSP21 RAX2 PIP5K1C DBF4 SMC5 PTPRZ1
CSNK2A2 RFXANK DUSP9 IFIT2 PRKACA CDKN1C SGK3 ING4 SNAPC4 DUSP28 RALB XRCC5 SUGT1 LPXN PTPN11 MAP3K14 STK40 SEPTIN6 SUPT5H NRARP SAE1 STK25 SRF RAD54L2 CDC37L1
STIP1 BUB1B-PAK6 TTC16 INSIG2 DDX27 H1-2 ABL2 TUBG1 SPAG1 SAYSD1 KIF20B G2E3 RAD51B CKS2 COP1 ORC1 NASP KPNA5 ZBTB7B DDX28 PTPN9 PPP5D1P HELLS PRKAR2A ANKRD1
PIK3C2A H2AC16 PSMD7 H4C9 ZAP70 SRRM2 LIG3 ASB12 H1-6 TTC8 BCKDK PRKAR1B ANK3 INO80 ZNF225 CREB1 HEXIM1 ORC3 KIF19 TDRD15 FOXD3 CASKIN2 CDKN2A RALA RNASEH2B
E2F3 MAPK1 UBE2D4 KIF13B TGIF2LX PHKG1 ZNF865 RBBP8 ERCC5 SIRT7 BRWD1 WEE2 CCNL1 HIPK4 HNRNPC DDX53 FOXB1 DUSP16 PRRX1 SLC45A4 SHANK1 DUSP23 FOXS1 ULK3 GPCPD1
TUBGCP3 HAS1 SLC2A6 ALX1 DUSP19 KPNA6 CUL4A PPP1R7 UBE2E2 KIF4B RAC1 ACTC1 UBE2E3 IFT122 FBXL16 ADNP MCM3 DDX54 ANKS1A POLD1 SRC MARS1 PTPN4 UBE2T APPL1
BRSK2 DDX21 TESK1 CUL4B ASB16 SEPTIN9 SUMO2 HNRNPDL SLC45A2 RAD1 DNAH11 ANKRD18A PDLIM3 ASB9 HAS2 IQGAP3 PIK3C2B PHIP H3C6 HSP90B1 PPP6R1 RABGEF1 RAD51C NUF2 B3GALT6
SLC2A10 PI4KB PRC1 CDKN1A DNAAF11 ASB10 LHX6 MOB3B JUN LIG4 ZNF653 PLK2 PITPNM1 LMNTD2 LRRCC1 DLG4 MEIOB CKS1B MYB EEF1A2 ANKRD62 TOP2B ANKRD60 HNRNPA1L2 MAD1L1
FOXO3 RFC4 DNAH2 ITPKB TTC28 FBXL6 ASB3 DNAH17 WDFY2 DNM3 ASB18 TGFB1I1 STN1 ANKRD2 HDAC1 RAB3IL1 GAPDH RASL11A EME1 CABLES2 ATRIP TRIB3 BCL2 SLC45A1 ACTB
ANKMY2 ANKRD26 TRH UBA2 GAPVD1 TDRD12 CDK12 ARHGAP45 PIK3C2G FMN1 SLC2A12 PPP2R2B BRCA2 ZRANB3 SSH1 DUSP4 ASB4 MCM7 RRM1 ANKLE1 FOXD4L5 GZF1 KDM2B CALML6 IFT25
DNM1 STAMBPL1 SIRT5 INCENP PDK4 STYXL1 VARS1 ATP6V1A HLTF H2AC15 GDPD3 IMPACT PUM1 FOXL2 RHOB ANKRD20A2P PSKH2 METAP2 KIF14 PRKAA1 FOXM1 SMN2 RBMS2 LRRC61 RGCC
PSMD6 CSNK1G2 ASF1B CAPN15 FOXD2 ANK1 ARHGEF2 TTC31 KIF23 H2BC1 BOLA2B PRKAG1 MAST1 QNG1 PPP1CC STK38 ALX3 ANKRD36 SMARCAL1 CAMKK1 DDX31 HACE1 DMTF1 KIF5A RPS6KB2
PLS3 DNAAF4 HNRNPD EIF3F DUSP3 TAF12 DAAM2 PTGDS ANKRD53 PDK2 TMEM250 MOS GNB1L CORO1A DUT IRX1 ASB8 OXSR1 FOXR2 DIS3 PARP1 PTPRM NPM1 EXO1 KPNA7
TRAP1 MCM9 RHOA H1-5 ACTL6A FBXL17 ANKS3 MPHOSPH8 MCM8 POLA1 LSM10 HSP90AA1 TNKS2 ANK2 CCNA2 MPND GYS2 KIF1A DAPK2 ANKRD39 CEP97 SLMAP EML2 KDM6A FOXJ2
PDLIM1 MAPKAPK3 HNRNPCL2 CUL1 CHEK2 CDK19 SMARCA4 PCNA ANKRD20A3P H3-5 CABLES1 PALM PTPN13 CDK7 FOXD4L1 RASL12 EML6 SLC13A3 KIFC3 FOXP4 ECT2 NCAPH KPNA3 STARD9 PIK3C3
UBE2C CILK1 RCC1 GMNN TGIF1 ARHGEF18 NOTCH1 DLGAP4 RAD52 DNAH8 ISX AURKC AMPH SLIRP PEX6 STK33 APPBP2 CDKN2B LARP4 PIK3CD PBK CLIP4 OGT RAP2C DNAH1
ANKRD6 SEPTIN1 ANKRD27 KIF17 TTC4 PRKACG IQGAP2 ASB2 ANKDD1A SREBF1 H4C5 DAAM1 SH3PXD2A STK24 PLK3 SNCAIP KIF18A RHOXF2B UHRF1 CCNE2 DDX24 RERGL RNASEH2A CLSPN ANXA5
ESPL1 PDLIM7 MAP3K8 TRMT13 TPSAB1 E2F7 IRX3 MOB1B H4C13 NFKBIB RAC3 SBK1 AARS2 CDC7 KLC1 SLC13A5 SEPTIN7 ARHGAP29 NEK7 HCK DNAAF1 RAC2 POTEF ANKAR FBXL4
BLK DAPK3 AKT1 GSC2 KIF25 FOXD4 TOMM34 ANKRD30BL RAP2A TSSK1B ANKRD28 SLC20A1 BBS10 CDK10 ESCO1 DLGAP1 ANLN ANKRD20A4P GDPD4 RPS6 UHRF2 UNCX PPP1R12A TBL1XR1 CDKN3
FANK1 ASB6 BRWD3 GSTZ1 CHD1L LPIN1 LARS1 RBM43 HDAC10 SUV39H1 RPAP3 HSP90AB1 NCOR2 MTPN PTPRQ PTPRE ATR H3C15 INPPL1 TOP2A INSIG1 PTPRH CUL3 GSTT2B H4C1
MAPK13 NRAS PAK2 UCHL1 TXNL4B KRAS SLC2A8 GDE1 CHEK1 KANK3 RAD54L PIK3CA PIAS1 FOXP1 PPP1R16B FOXA3 SMN1 NOBOX FOXC1 ASB13 TACC3 SGK2 PTPRJ ATM CCNK
IRX4 TPTE2 IFIT3 POLR1A UBE2D3 MEIS2 NKRF DDX5 H2AX RIPK3 UBE2G1 DDX6 HINT3 PDK3 KLC3 CCNI2 PPP1CB FEM1B SEPTIN4 CTR9 NXT2 DCAF10 CCNE1 HNRNPA0 IFT80
LONRF3 CAMK2D TPPP2 BUB1 LHX5 INVS CAPN7 RAD54B STAT6 PSMD1 PTPN1 FBXO43 CACUL1 PSMC4 CASKIN1 PPP2CB CCNB3 DUSP10 POLA2 RBX1 PARP10 SHANK2 RHOXF2 KIF2A ARHGEF19
RASL10B NWD1 IP6K1 CDK14 C5orf22 PAK1 SSH2 PRKAR2B NCOA7 CAPN8 PNCK VPS54 AIFM1 STAT4 NFKB2 FANCM PITX2 ATRX COX18 FOXO6 SEPTIN5 DDX23 NEK3 STAT1 DTL
CNTRL SLC35F6 IFIT5 KCTD19 SLC2A13 DLG5 FGR SYNPO2L KANK2 TRIB1 BRAF POTEE PIK3CB SYK TUBA3D CUL2 CEBPA NDOR1 FKBP5 NFYB CASK BUB3 CHD8 LRRK1 H1-10
H1-3 RASD1 CDK2 PTPRK CDK11A H4C15 TMTC2 MAP2K2 PXN GIPC2 RALY CCNB1 LHX9 WDR86 ACTA2 CDC5L TDRD7 RRAD IRX6 EXT1 STAT2 RPS2 WDR20 GDPD1 PSTPIP1
GART PHF21A CAMK4 CDK13 CDC45 BRD1 CTTNBP2 H3C8 PITX3 PTPRS ANKRD50 AURKA MNAT1 GINS3 E2F6 KIF2B SLC13A2 KLC2 GRN CDC37 BIRC5 ESR1 H3C4 ANKRD61 LRRC46
TTC12 NFE2L1 RPA1 MAPK6 H3-4 REV3L OTUD4 LCK FBXL12 RFC3 KIF21B AURKB DBF4B PTPRO CDC6 DDX55 NFKB1 DNAH7 BBS4 EIF4A2 LRRC49 KPNA2 EFCAB8 BOLL UQCRFS1
DUSP29 CCNG2 ERAS RHEB NEK6 OR2G6 SMARCB1 EPS15L1 H4C16 EIF1 TMTC3 PPP4C KIF13A KLC4 CKAP5 LIG1 EIF4H CHAF1A EXOC3L1 PATJ FOXN3 MEF2B NIM1K TTC32 JUND
KIF3A PLK4 RECQL5 GEN1 SH3PXD2B SMC1A RHEBL1 TAF5 TRA2A SMG1 FOXI1 FOXE1 PI4KA ACTG2 IRX5 PKNOX1 ZWILCH TTF1 WDFY1 FBH1 DNAJA2 HAS3 HP1BP3 DNM1L FRK
ORC2 GABPB2 FOXN4 PSMC3 GAS1 BIN2 PPP5C EIF2AK1 EIF4A1 ANKRD46 SLBP TAF5L RRM2 PRKACB FBXO24 ARHGEF28 ARHGEF3 MKKS CDH1 DRGX STK32A NFKBIZ H4C6 UBE2Z IKBKB
WDHD1 LIN37 TNFAIP2 PTEN CSNK1E NFKBIA CCP110 IKBKG WDR77 POT1
